# long-term strengthening of neuromuscular junction

Organism: Drosophila melanogaster
Source: Gene Ontology annotations
Aspect: biological process
Evidence codes: IEA electronic annotation; IMP mutant phenotype

Any process that results in an increase in the efficacy of transmission at a neuromuscular synapse.

Genes annotated directly (2):
- alpha-Spec (alpha Spectrin): involved in, IMP PMID:15916948; IEA
- beta-Spec (beta Spectrin): involved in, IMP PMID:15916948; IEA

Identifier: GO:0042062
Parent terms: is a positive regulation of synaptic transmission; part of regulation of synaptic assembly at neuromuscular junction
